Organism: Homo sapiens
Source: Harmonizome dataset DisGeNET Gene-Disease Associations
Set type: disease
Association: gene-disease associations curated from genetic association studies
Measurement: genetic association by data aggregation from genome-wide association and other genetic association studies

Genes (9):
KRT20 IL2 PIK3CB PIK3CG MS4A1 PIK3CA ABCB1 PIK3CD TBC1D9

Set: Indolent Adult Non-Hodgkin Lymphoma
Link: https://www.disgenet.org/browser/0/1/0/C0677728
